# autosomal dominant nonsyndromic deafness 64

Organism: Mus musculus
Source: Alliance of Genome Resources disease annotations
Evidence codes: IEA electronic annotation

An autosomal dominant nonsyndromic deafness that has material basis in mutation in the DIABLO gene on chromosome 12q24.

Associated genes (1):
- Diablo (diablo, IAP-binding mitochondrial protein): implicated via orthology, IEA based on DIABLO (Hsa)

Identifier: DOID:0110585
Synonyms: autosomal dominant deafness 64; autosomal dominant nonsyndromic hearing loss 64; DFNA64
Parent terms: is a autosomal dominant nonsyndromic deafness
